# development of primary female sexual characteristics (GO:0046545)

Organism: Danio rerio
Source: FishEnrichr library GO Biological Process 2018
Set type: genes annotated to a Gene Ontology biological process

Genes (9):
brca2, col9a3, cyp19a1a, figla, fshb, fshr, lhb, lhcgr, lhfpl2a
